# aminoacyltransferase activity

Organism: Danio rerio
Source: Gene Ontology annotations
Aspect: molecular function
Further genes annotated only to more specific terms: 328
Evidence codes: IEA electronic annotation

Catalysis of the transfer of an amino-acyl group from one compound (donor) to another (acceptor).

Genes annotated directly (1):
- ifit16 (interferon-induced protein with tetratricopeptide repeats 16): enables, IEA

Identifier: GO:0016755
Synonyms: transferase activity, transferring amino-acyl groups
Parent terms: is a acyltransferase activity
Child terms with annotated genes: protein-glutamine gamma-glutamyltransferase activity (11); arginyl-tRNA--protein transferase activity (1); glutaminyl-peptide cyclotransferase activity (3); ubiquitin-like protein transferase activity (313)
